microRNA set: positive regulation of protein maturation (GO:1903319)
Species: Mus musculus
Database: miEAA, GO Annotations indirect mature

microRNAs (1):
- mmu-miR-122-5p
